# Validated transcriptional targets of AP1 family members Fra1 and Fra2

Organism: Rattus norvegicus
Source: NCI-Nature Pathway Interaction Database, Enrichment Map gene sets
Note: members projected from human orthologs

Genes (30):
- Atf4 (activating transcription factor 4)
- Bglap (bone gamma-carboxyglutamate protein)
- Ccl12 (C-C motif chemokine ligand 12)
- Ccna2 (cyclin A2)
- Ccnd1 (cyclin D1)
- Cdkn2a (cyclin-dependent kinase inhibitor 2A)
- Col1a2 (collagen type I alpha 2 chain)
- Dcn (decorin)
- Dmtf1 (cyclin D binding myb-like transcription factor 1)
- Fosl1 (FOS like 1, AP-1 transcription factor subunit)
- Gja1 (gap junction protein, alpha 1)
- Hmox1 (heme oxygenase 1)
- Il6 (interleukin 6)
- Itgb4 (integrin subunit beta 4)
- Jun (Jun proto-oncogene, AP-1 transcription factor subunit)
- Junb (JunB proto-oncogene, AP-1 transcription factor subunit)
- Jund (JunD proto-oncogene, AP-1 transcription factor subunit)
- Lama3 (laminin subunit alpha 3)
- Lif (LIF, interleukin 6 family cytokine)
- Mgp (matrix Gla protein)
- Mmp1 (matrix metallopeptidase 1)
- Mmp2 (matrix metallopeptidase 2)
- Mmp9 (matrix metallopeptidase 9)
- Nfatc3 (nuclear factor of activated T-cells 3)
- Nos3 (nitric oxide synthase 3)
- Plau (plasminogen activator, urokinase)
- Sp1 (Sp1 transcription factor)
- Thbd (thrombomodulin)
- Txlng (taxilin gamma)
- Usf2 (upstream transcription factor 2, c-fos interacting)
